# epidermolysis bullosa simplex 2F with mottled pigmentation

Organism: Danio rerio
Source: Alliance of Genome Resources disease annotations
Evidence codes: IEA electronic annotation

An epidermolysis bullosa simplex characterized by generalized blistering with mottled hyper- and hypopigmentation of the skin that has material basis in heterozygous mutation in the keratin-5 gene (KRT5) on chromosome 12q13.13.

Associated genes (1):
- krt5 (keratin 5): implicated via orthology, IEA based on KRT5 (Hsa)

Identifier: DOID:0111346
Synonyms: EBS2F; EBSMP; epidermolysis bullosa simplex-MP; epidermolysis bullosa simplex with mottled pigmentation; speckled hyperpigmentation, palmo-plantar punctate keratoses and childhood blistering; speckled hyperpigmentation with punctate palmoplantar keratoses and childhood blistering
Parent terms: is a autosomal dominant disease; is a epidermolysis bullosa simplex
